decreased schwann cell number
Mus musculus (genes given as human orthologs), Harmonizome dataset MPO Gene-Phenotype Associations

fewer than normal number of cells that sheath the axons of the peripheral nervous system (Mammalian Phenotype Ontology, MP_0001107)

Link: http://www.informatics.jax.org/searches/Phat.cgi?id=MP:0001107
Set type: phenotype
Association: gene-phenotype associations from phenotyping studies of knockout mice
Measurement: association by various assays depending on phenotype

Genes (7):
LARGE1, LAMA4, SERPINE2, ERBB3, NRG1, LPAR1, NGFR
